# LINC01195

Organism: Homo sapiens
Source: Enrichr library lncHUB lncRNA Co-Expression
Set type: genes whose expression correlates most with the named gene across public RNA-seq samples
Resource: https://amp.pharm.mssm.edu/lnchub/

Genes (100):
- PTPRN2 (protein tyrosine phosphatase receptor type N2)
- DKK3 (dickkopf Wnt signaling pathway inhibitor 3)
- GNG4 (G protein subunit gamma 4)
- CCDC192 (coiled-coil domain containing 192)
- DISP2 (dispatched RND transporter family member 2)
- NKAPL (NFKB activating protein like)
- STRIP1 (striatin interacting protein 1)
- ZSWIM2 (zinc finger SWIM-type containing 2)
- KRTAP4-16 (keratin associated protein 4-16)
- INSRR (insulin receptor related receptor)
- CHRNA3 (cholinergic receptor nicotinic alpha 3 subunit)
- CHGB (chromogranin B)
- TMEM63C (transmembrane protein 63C)
- CPT1C (carnitine palmitoyltransferase 1C)
- NACAD (NAC alpha domain containing)
- GPRASP1 (G protein-coupled receptor associated sorting protein 1)
- L1CAM (L1 cell adhesion molecule)
- FHOD3 (formin homology 2 domain containing 3)
- RET (ret proto-oncogene)
- DRD2 (dopamine receptor D2)
- CDS2 (CDP-diacylglycerol synthase 2)
- RIPPLY2 (ripply transcriptional repressor 2)
- NGB (neuroglobin)
- PCDH11Y (protocadherin 11 Y-linked)
- MAB21L2 (mab-21 like 2)
- TUBA1A (tubulin alpha 1a)
- SLC10A4 (solute carrier family 10 member 4)
- ZDHHC15 (zDHHC palmitoyltransferase 15)
- CELF3 (CUGBP Elav-like family member 3)
- RIT2 (Ras like without CAAX 2)
- ISLR2 (immunoglobulin superfamily containing leucine rich repeat 2)
- GDF10 (growth differentiation factor 10)
- HCN1 (hyperpolarization activated cyclic nucleotide gated potassium channel 1)
- C1QL1 (complement C1q like 1)
- SYT2 (synaptotagmin 2)
- CYB561 (cytochrome b561)
- APLP1 (amyloid beta precursor like protein 1)
- TANC2 (tetratricopeptide repeat, ankyrin repeat and coiled-coil containing 2)
- MAPRE3 (microtubule associated protein RP/EB family member 3)
- KIFAP3 (kinesin associated protein 3)
- TMOD1 (tropomodulin 1)
- RPH3A (rabphilin 3A)
- MRAP2 (melanocortin 2 receptor accessory protein 2)
- NSG2 (neuronal vesicle trafficking associated 2)
- SYT4 (synaptotagmin 4)
- CELF4 (CUGBP Elav-like family member 4)
- SHF (Src homology 2 domain containing F)
- UCHL1 (ubiquitin C-terminal hydrolase L1)
- ST8SIA3 (ST8 alpha-N-acetyl-neuraminide alpha-2,8-sialyltransferase 3)
- PHOX2B (paired like homeobox 2B)
- MGAT4C (MGAT4 family member C)
- PTN (pleiotrophin)
- PRCD (photoreceptor disc component)
- MARCHF11 (membrane associated ring-CH-type finger 11)
- CHI3L1 (chitinase 3 like 1)
- SCG5 (secretogranin V)
- TSTD2 (thiosulfate sulfurtransferase like domain containing 2)
- CYGB (cytoglobin)
- MAGEE2 (MAGE family member E2)
- OPRM1 (opioid receptor mu 1)
- ASTN1 (astrotactin 1)
- CA10 (carbonic anhydrase 10 (inactive))
- MAP6 (microtubule associated protein 6)
- LDHAL6A (lactate dehydrogenase A like 6A)
- PRPH (peripherin)
- CALM2 (calmodulin 2)
- PSRC1 (proline and serine rich coiled-coil 1)
- GPR22 (G protein-coupled receptor 22)
- SPRED3 (sprouty related EVH1 domain containing 3)
- NTRK1 (neurotrophic receptor tyrosine kinase 1)
- SYNGR3 (synaptogyrin 3)
- LRRN3 (leucine rich repeat neuronal 3)
- PAK3 (p21 (RAC1) activated kinase 3)
- OR9Q1 (olfactory receptor family 9 subfamily Q member 1)
- SPATA46 (spermatogenesis associated 46)
- OR2L13 (olfactory receptor family 2 subfamily L member 13)
- NDFIP1 (Nedd4 family interacting protein 1)
- GCH1 (GTP cyclohydrolase 1)
- CALM1 (calmodulin 1)
- STIM2 (stromal interaction molecule 2)
- COL22A1 (collagen type XXII alpha 1 chain)
- DIABLO (diablo IAP-binding mitochondrial protein)
- SLC6A2 (solute carrier family 6 member 2)
- TTC8 (tetratricopeptide repeat domain 8)
- EPHA8 (EPH receptor A8)
- NPBWR2 (neuropeptides B and W receptor 2)
- SV2A (synaptic vesicle glycoprotein 2A)
- TCEAL7 (transcription elongation factor A like 7)
- STMN2 (stathmin 2)
- CHI3L2 (chitinase 3 like 2)
- TPBGL (trophoblast glycoprotein like)
- PLCH2 (phospholipase C eta 2)
- RAB39B (RAB39B, member RAS oncogene family)
- TMPO (thymopoietin)
- JAKMIP1 (janus kinase and microtubule interacting protein 1)
- PENK (proenkephalin)
- TMEM59L (transmembrane protein 59 like)
- PCDH11X (protocadherin 11 X-linked)
- RIMBP2 (RIMS binding protein 2)
- PKD1 (polycystin 1, transient receptor potential channel interacting)
